Organism: Sus scrofa
Source: Gene Ontology annotations
Aspect: molecular function
Evidence codes: IBA biological aspect of ancestor; IEA electronic annotation

Genes annotated directly (2):
- ACCS (1-aminocyclopropane-1-carboxylate synthase homolog (inactive)): enables, IBA
- LOC100521486 (putative inactive 1-aminocyclopropane-1-carboxylate synthase-like protein 2): enables, IBA

Genes annotated directly: enables, IEA (9):
GPT2, AGXT, PPP1R16A, GOT1, GOT1L1, OAT, GOT2, AADAT, TAT

Further genes annotated to more specific terms (12):
- A0A287ACB9
- A0A287BBW3
- ABAT (4-aminobutyrate aminotransferase)
- AGXT2 (alanine--glyoxylate aminotransferase 2)
- BCAT1
- BCAT2
- GFPT1
- GFPT2
- GPT
- KYAT1 (kynurenine aminotransferase 1)
- KYAT3 (kynurenine aminotransferase 3)
- PSAT1 (phosphoserine aminotransferase 1)

GO term: transaminase activity
Catalysis of the transfer of an amino group to an acceptor, usually a 2-oxo acid.
Identifier: GO:0008483
Synonyms: aminotransferase activity
Parent terms: is a transferase activity, transferring nitrogenous groups
Child terms with annotated genes: L-ornithine transaminase activity (2); O-phospho-L-serine:2-oxoglutarate transaminase activity (1); L-kynurenine:2-oxoglutarate transaminase activity (4); 4-aminobutyrate:2-oxoglutarate transaminase activity (1); (S)-3-amino-2-methylpropionate:2-oxoglutarate transaminase activity (1); (R)-3-amino-2-methylpropionate:pyruvate transaminase activity (1); L-kynurenine:glyoxylate transaminase activity (2); L-2-aminoadipate:2-oxoglutarate transaminase activity (1); (2S)-2-aminobutanoate:2-oxoglutarate transaminase activity (1); amino acid transaminase activity (16)
